Organism: Xenopus tropicalis
Source: Gene Ontology annotations
Aspect: biological process
Evidence codes: IBA biological aspect of ancestor

Genes annotated directly: involved in, IBA (24):
- atp6ap1 (ATPase, H+ transporting, lysosomal accessory protein 1, gene 1)
- atp6ap1.2 (ATPase, H+ transporting, lysosomal accessory protein 1, gene 2)
- atp6ap1l (ATPase, H+ transporting, lysosomal accessory protein 1-like)
- gpr39 (G protein-coupled receptor 39)
- LOC101732366 (G-protein coupled receptor 39)
- slc4a1 (solute carrier family 4 member 1 (Diego blood group))
- slc4a10 (solute carrier family 4, sodium bicarbonate transporter, member 10)
- slc4a2 (solute carrier family 4 (anion exchanger), member 2)
- slc4a3 (solute carrier family 4 (anion exchanger), member 3)
- slc4a4 (solute carrier family 4 member 4)
- slc4a5 (solute carrier family 4 member 5)
- slc4a7 (solute carrier family 4, sodium bicarbonate cotransporter, member 7)
- slc4a8 (solute carrier family 4, sodium bicarbonate cotransporter, member 8)
- slc4a9 (solute carrier family 4 member 9)
- slc9a1 (solute carrier family 9 member 1)
- slc9a2 (solute carrier family 9 member A2)
- slc9a2l (solute carrier family 9 member A2 like)
- slc9a3 (solute carrier family 9 member A3)
- slc9a4 (solute carrier family 9 member A4)
- slc9a5 (solute carrier family 9 member A5)
- slc9a6 (solute carrier family 9, subfamily A (NHE6, cation proton antiporter 6), member 6)
- slc9a7 (solute carrier family 9 member A7)
- slc9a8 (solute carrier family 9 member 8)
- slc9a9 (solute carrier family 9, subfamily A (NHE9, cation proton antiporter 9), member 9)

Further genes annotated to more specific terms (16):
atp6v0a4, atp6v1b2, atp6v0a1, atp6v0d2, dmxl2, cln3, gpr89b, tcirg1, atp6v1h, slc7a11, tmem87b, atp6v0d1, dmxl1, atp6v1b1, atp6v0a2, atp6v1d

GO term: regulation of intracellular pH
Any process that modulates the internal pH of a cell, corresponding to a change in hydrogen ion concentration.
Identifier: GO:0051453
Synonyms: cell pH regulation; cellular hydrogen ion homeostasis; cellular pH regulation; pH regulation in cell; proton homeostasis; regulation of cell pH
Parent terms: is a regulation of pH; is a intracellular monoatomic cation homeostasis; is a regulation of biological quality
Child terms with annotated genes: intracellular pH reduction (14); intracellular pH elevation (2)
